# BTBD9

Organism: Homo sapiens
Source: miEAA, miRTarBase mature

microRNAs (52):
- hsa-miR-4268
- hsa-miR-766-3p
- hsa-miR-4660
- hsa-miR-600
- hsa-miR-6867-5p
- hsa-miR-2116-3p
- hsa-miR-3918
- hsa-miR-6818-5p
- hsa-miR-335-5p
- hsa-miR-548az-5p
- hsa-miR-4691-5p
- hsa-miR-4789-3p
- hsa-miR-655-3p
- hsa-miR-6129
- hsa-miR-6792-3p
- hsa-miR-149-5p
- hsa-miR-30e-5p
- hsa-miR-6871-3p
- hsa-miR-4530
- hsa-miR-4644
- hsa-miR-3065-3p
- hsa-miR-4719
- hsa-miR-5692a
- hsa-miR-1178-3p
- hsa-miR-6736-3p
- hsa-miR-8085
- hsa-miR-548t-5p
- hsa-miR-6760-5p
- hsa-miR-7112-5p
- hsa-miR-369-3p
- hsa-miR-6133
- hsa-miR-374c-5p
- hsa-miR-4643
- hsa-miR-6873-5p
- hsa-miR-5193
- hsa-miR-6130
- hsa-miR-7151-3p
- hsa-miR-4700-3p
- hsa-miR-26a-5p
- hsa-miR-6781-5p
- hsa-miR-4510
- hsa-miR-466
- hsa-miR-6829-3p
- hsa-miR-185-5p
- hsa-miR-6127
- hsa-miR-6791-3p
- hsa-miR-574-5p
- hsa-miR-338-3p
- hsa-miR-6731-5p
- hsa-miR-6749-3p
- hsa-let-7b-5p
- hsa-miR-4306
